Organism: Drosophila melanogaster
Source: Alliance of Genome Resources disease annotations
Evidence codes: IEA electronic annotation

Associated genes (1):
- Gbeta5 (G protein beta subunit 5): implicated via orthology, IEA based on GNB5 (Hsa)

Disease: Lodder-Merla syndrome type 1 with impaired intellectual development and cardiac arrhythmia
A syndrome that is characterized by delayed psychomotor development, severe intellectual disability with poor or absent speech, and bradycardia and/or cardiac sinus arrhythmias and that has material basis in homozygous or compound heterozygous mutation in the GNB5 gene on chromosome 15q21.
Identifier: DOID:0081008
Synonyms: GNB5-related intellectual disability-cardiac arrhythmia syndrome; IDDCA; intellectual developmental disorder with cardiac arrhythmia
Parent terms: is a autosomal recessive disease; is a intellectual disability; is a syndrome; is a Cardiac Arrhythmias; is a Psychomotor Disorders
